# hsa00512 O Glycan biosynthesis

Organism: Homo sapiens
Source: miEAA, miRWalk Pathways mature

microRNAs (34):
- hsa-miR-129-5p
- hsa-miR-99b-3p
- hsa-miR-7-5p
- hsa-miR-122-5p
- hsa-miR-192-5p
- hsa-miR-215-5p
- hsa-miR-132-3p
- hsa-miR-10a-5p
- hsa-miR-374b-5p
- hsa-miR-29b-3p
- hsa-miR-148b-3p
- hsa-miR-98-5p
- hsa-miR-1226-3p
- hsa-miR-378a-3p
- hsa-miR-615-3p
- hsa-miR-27b-3p
- hsa-miR-760
- hsa-miR-324-3p
- hsa-let-7b-5p
- hsa-miR-30a-5p
- hsa-miR-125b-5p
- hsa-let-7a-5p
- hsa-miR-17-3p
- hsa-miR-484
- hsa-miR-340-5p
- hsa-miR-375-3p
- hsa-miR-204-5p
- hsa-miR-26b-5p
- hsa-miR-503-5p
- hsa-miR-214-3p
- hsa-miR-335-5p
- hsa-miR-181a-5p
- hsa-miR-16-5p
- hsa-miR-124-3p
